# MAP kinase activation

Organism: Homo sapiens
Source: miEAA, miRPathDB Reactome mature

microRNAs (35):
hsa-miR-6760-5p, hsa-miR-2114-5p, hsa-miR-624-5p, hsa-miR-125a-5p, hsa-miR-2054, hsa-miR-493-3p, hsa-miR-15b-5p, hsa-miR-146b-5p, hsa-miR-185-5p, hsa-miR-139-5p, hsa-miR-146a-5p, hsa-miR-6716-5p, hsa-let-7f-2-3p, hsa-miR-21-5p, hsa-miR-320b, hsa-miR-579-3p, hsa-miR-1178-3p, hsa-miR-138-5p, hsa-miR-195-5p, hsa-miR-550a-3p, hsa-miR-451a, hsa-miR-584-5p, hsa-miR-668-3p, hsa-miR-6510-5p, hsa-miR-664b-3p,
hsa-miR-15a-5p, hsa-miR-7973, hsa-miR-200b-3p, hsa-miR-6853-5p, hsa-miR-892b, hsa-miR-9-3p, hsa-miR-214-3p, hsa-miR-6856-5p, hsa-miR-145-5p, hsa-miR-5696
